inositol phosphate catabolic process (GO:0071545)
Caenorhabditis elegans, WormEnrichr library GO Biological Process AutoRIF

Set type: genes linked to the term through PubMed papers that mention both

Genes (44):
rme-1, gtl-1, lin-3, itr-1, jamp-1, egl-8, ppk-1, inx-12, mca-3, hpa-2, gon-2, eri-1, let-60, daf-2, rab-7, fos-1, par-3, unc-54, let-23, daf-16, ced-6, pat-3, dlg-1, fln-1, jun-1,
let-413, ipp-5, rgs-8.2, F46C5.9, nmy-1, ced-1, fshr-1, age-1, lfe-2, tln-1, daf-18, mel-11, lin-15B, ajm-1, plc-3, hpa-1, myo-1, gar-3, dyn-1
